histamine metabolic process
Sus scrofa, Gene Ontology annotations

The chemical reactions and pathways involving histamine, a physiologically active amine, found in plant and animal tissue and released from mast cells as part of an allergic reaction in humans.

Identifier: GO:0001692
Synonyms: histamine metabolism
Parent terms: is a biogenic amine metabolic process; is a imidazole-containing compound metabolic process
Child terms with annotated genes: histamine biosynthetic process (1); histamine catabolic process (1)
Aspect: biological process
Evidence codes: IEA electronic annotation

Genes annotated directly (1):
- HNMT (histamine N-methyltransferase): involved in, IEA

Further genes annotated to more specific terms (1):
HDC
